Compound: Rolazar
Species: Homo sapiens
Database: DSigDB
Evidence: approved drug, PubChem bioassay activity

Targets (3):
- DHFR (dihydrofolate reductase)
- GART (phosphoribosylglycinamide formyltransferase, phosphoribosylglycinamide synthetase, phosphoribosylaminoimidazole synthetase)
- TYMS (thymidylate synthetase)
